# hyperosmotic response (GO:0006972)

Organism: Caenorhabditis elegans
Source: WormEnrichr library GO Biological Process AutoRIF Predicted zscore
Set type: genes predicted for the term from their co-expression with genes already linked to it

Genes (200):
abts-3, ace-2, acs-17, acy-3, adt-2, ampd-1, azin-1, B0303.11, bar-1, C12D12.1, C14A4.12, C18B2.5, C23H3.2, C26B9.5, C26D10.6, C34F6.10, C44H9.5, C45G7.13, cah-3, camt-1, catp-7, ccch-1, ceh-18, cest-26, clh-1,
cpna-1, daf-12, deb-1, dec-7, dlk-1, dnbp-1, dsc-4, eat-6, eef-1A.2, egl-15, egl-44, egl-8, eps-8, ets-4, exc-7, F07A11.4, F09B12.3, F21D12.3, F22E12.1, F28C1.3, F32B5.6, F35B12.9, F40F8.4, F41C3.2, F43D2.6,
F45D3.3, F46G10.2, F46H5.7, F47G3.1, F49E2.2, F55H12.3, fbl-1, fozi-1, fshr-1, gba-1, gei-1, gfrl-1, glt-1, gon-2, got-1.2, gpd-2, gpd-3, gyg-1, H18N23.2, H43E16.1, haf-4, hda-4, hif-1, hir-1, hlh-11,
hpo-34, ifa-1, ifb-1, ifb-2, ifbp-1, ifc-2, ifo-1, ipla-7, itx-1, jph-1, K03A11.5, K11D9.3, kcc-1, kcc-2, kin-1, kin-2, kin-29, klf-1, klp-4, kola-5, lec-1, lec-3, let-756, lev-11, lfe-2,
lim-9, madf-9, maph-1.1, math-26, mbl-1, mca-2, mct-4, mdl-1, mfsc-1, mlc-1, mlk-1, mop-25.1, mrp-1, msi-1, myrf-1, ncr-1, ncs-2, ncx-2, nep-17, nep-2, nhl-1, nhr-14, nhr-27, nhr-45, nhr-5,
nhx-4, nhx-8, nkb-1, nkb-3, nspg-10, nspg-14, oac-46, pah-1, pat-12, pcp-1, pde-4, pde-6, pes-7, pgp-3, plc-1, plc-2, prk-1, ptr-13, ptr-14, ptr-21, ptr-24, ptr-8, R07E3.1, ras-1, rig-6,
rskn-2, saeg-1, scav-1, sem-4, slc-5A12, slo-2, sma-10, sma-5, smp-2, snf-3, soc-2, spig-11, srlf-32, srr-4, sulp-7, T01E8.1, T19D12.2, T19D12.6, T23E7.2, T23F2.2, tax-6, tdo-2, tep-1, tpa-1, tps-1,
trak-1, tub-2, tyr-1, tyr-6, unc-14, unc-15, unc-43, unc-49, unc-53, unk-1, vha-20, vhp-1, W04B5.3, W05B5.1, wdr-62, xbx-5, Y43E12A.2, Y47G6A.5, Y69A2AR.22, Y70G10A.3, ZC190.4, ZK121.2, ZK470.2, zmp-3, zyx-1
